# regulation of signaling

Organism: Caenorhabditis elegans
Source: Gene Ontology annotations
Aspect: biological process
Further genes annotated only to more specific terms: 460
Evidence codes: IEA electronic annotation

Any process that modulates the frequency, rate or extent of a signaling process.

Genes annotated directly: involved in, IEA (5):
- dgk-3 (putative diacylglycerol kinase 3)
- tpa-1 (Protein kinase C-like 1)
- pkc-1 (Protein kinase C;Protein kinase C-like 1B)
- sli-1 (E3 ubiquitin-protein ligase CBL)
- kcmf-1 (Drought induced 19 protein type zinc-binding domain-containing protein;E3 ubiquitin-protein ligase kcmf-1;zf-Di19 domain-containing protein)

Identifier: GO:0023051
Parent terms: is a regulation of biological process
Regulates: regulates signaling
Child terms with annotated genes: regulation of signal transduction (369); positive regulation of signaling (155); negative regulation of signaling (155); regulation of hormone secretion (3); regulation of Wnt protein secretion (2); regulation of trans-synaptic signaling (98)
